Organism: Xenopus tropicalis
Source: Gene Ontology annotations
Aspect: biological process
Evidence codes: IBA biological aspect of ancestor

Genes annotated directly (2):
- asb2 (ankyrin repeat and SOCS box containing 2): involved in, IBA
- mtpn (myotrophin): involved in, IBA

Further genes annotated to more specific terms (1):
- cracd

GO term: regulation of barbed-end actin filament capping
Any process that modulates the frequency, rate or extent of barbed-end actin filament capping.
Identifier: GO:2000812
Synonyms: regulation of barbed-end actin capping activity; regulation of barbed-end F-actin capping activity; regulation of plus-end actin filament capping activity; regulation of plus-end F-actin capping activity
Parent terms: is a regulation of actin filament polymerization; is a regulation of actin filament depolymerization
Regulates: regulates barbed-end actin filament capping
Child terms with annotated genes: negative regulation of barbed-end actin filament capping (1)
